histone H3K14ub reader activity
Macaca mulatta, Gene Ontology annotations

A histone reader that recognizes a histone H3 ubiquitinated at lysine 14.

Identifier: GO:0140258
Synonyms: H3-K14ub reader activity
Parent terms: is a histone H3 reader activity
Aspect: molecular function
Evidence codes: IEA electronic annotation

Genes annotated directly (3):
- DNMT1 (DNA methyltransferase 1): enables, IEA
- SUV39H1 (SUV39H1 histone lysine methyltransferase): enables, IEA
- SUV39H2 (SUV39H2 histone lysine methyltransferase): enables, IEA
